Organism: Rattus norvegicus
Source: Gene Ontology annotations
Aspect: biological process
Evidence codes: ISO sequence orthology

Genes annotated directly (2):
- Coro1a (coronin 1A): acts upstream of or within, ISO
- Myh9 (myosin, heavy chain 9): acts upstream of or within, ISO

GO term: uropod organization
A process that is carried out at the cellular level which results in the assembly, arrangement of constituent parts, or disassembly of a uropod, a rigid membrane projection with related cytoskeletal components at the trailing edge of a lymphocyte or other cell in the process of migrating or being activated.
Identifier: GO:0032796
Synonyms: uropod organisation
Parent terms: is a plasma membrane bounded cell projection organization
